GPe SOX6-CTXND1 GABA, allen brain
Homo sapiens, Human Reference Atlas ASCT+B tables

Located in: globus pallidus external
Organ: allen brain
References: https://doi.org/10.64898/2025.12.15.694516

Gene markers (3):
- FBN2 (fibrillin 2)
- FGF10-AS1 (FGF10 antisense RNA 1)
- LINC03122 (long independently transcribed non-coding RNA 3122)
